GO0009725 response to hormone stimulus
Rattus norvegicus, miEAA, miRWalk GO mature

microRNAs (7):
rno-miR-1-3p, rno-miR-134-5p, rno-miR-133a-3p, rno-miR-7a-5p, rno-miR-376b-5p, rno-miR-124-3p, rno-let-7d-5p
